Organism: Homo sapiens
Source: MSigDB 2026.2.Hs, Human Phenotype Ontology

Members (58):
- RNF31 (ring finger protein 31)
- SYK (spleen associated tyrosine kinase)
- BCL11B (BCL11 transcription factor B)
- COPZ1 (coat protein complex I subunit zeta 1)
- PNP (purine nucleoside phosphorylase)
- IKZF2 (IKAROS family zinc finger 2)
- CD3D (CD3 delta subunit of T-cell receptor complex)
- STAT5B (signal transducer and activator of transcription 5B)
- RIPK1 (receptor interacting serine/threonine kinase 1)
- DCLRE1C (DNA cross-link repair 1C)
- MAP3K14 (mitogen-activated protein kinase kinase kinase 14)
- FOXN1 (forkhead box N1)
- FCHO1 (FCH and mu domain containing endocytic adaptor 1)
- MCM10 (minichromosome maintenance 10 replication initiation factor)
- CD3G (CD3 gamma subunit of T-cell receptor complex)
- NHEJ1 (non-homologous end joining factor 1)
- IL2RA (interleukin 2 receptor subunit alpha)
- MYD88 (MYD88 innate immune signal transduction adaptor)
- PGM3 (phosphoglucomutase 3)
- RAG1 (recombination activating 1)
- CIITA (class II major histocompatibility complex transactivator)
- DOCK2 (dedicator of cytokinesis 2)
- SP110 (SP110 nuclear body protein)
- LAT (linker for activation of T cells)
- JAK3 (Janus kinase 3)
- ITPR3 (inositol 1,4,5-trisphosphate receptor type 3)
- ATM (ATM serine/threonine kinase)
- RAG2 (recombination activating 2)
- IRF1 (interferon regulatory factor 1)
- COPG1 (coat protein complex I subunit gamma 1)
- UNC119 (unc-119 lipid binding chaperone)
- TBX2 (T-box transcription factor 2)
- RECQL4 (RecQ like helicase 4)
- EPG5 (ectopic P-granules 5 autophagy tethering factor)
- BTK (Bruton tyrosine kinase)
- AK2 (adenylate kinase 2)
- STAT1 (signal transducer and activator of transcription 1)
- DNMT3B (DNA methyltransferase 3 beta)
- EXTL3 (exostosin like glycosyltransferase 3)
- PTCRA (pre T cell antigen receptor alpha)
- RFXAP (regulatory factor X associated protein)
- NBN (nibrin)
- RAC2 (Rac family small GTPase 2)
- PIK3CD (phosphatidylinositol-4,5-bisphosphate 3-kinase catalytic subunit delta)
- ADA (adenosine deaminase)
- RFXANK (regulatory factor X associated ankyrin containing protein)
- DOCK8 (dedicator of cytokinesis 8)
- CD3E (CD3 epsilon subunit of T-cell receptor complex)
- POLD3 (DNA polymerase delta 3, accessory subunit)
- CD247 (CD247 molecule)
- PTPRC (protein tyrosine phosphatase receptor type C)
- ACP5 (acid phosphatase 5, tartrate resistant)
- PRKDC (protein kinase, DNA-activated, catalytic subunit)
- IL7 (interleukin 7)
- IL2RG (interleukin 2 receptor subunit gamma)
- TOM1 (target of myb1 membrane trafficking protein)
- IL7R (interleukin 7 receptor)
- RFX5 (regulatory factor X5)

Gene list: HP_DECREASED_TOTAL_T_CELL_COUNT
Decreased total T cell count. Abnormal decrease in the absolute number of T cells, commonly characterized as CD3+ lymphocytes, per microliter of blood, compared to a reference range for a given sex and age-group. These may include both TCR alpha/beta and gamma/delta T cells. [https://orcid.org/0000-0002-0736-9199]
Exact source: HP:0005403
